Disease: osteogenesis imperfecta type 20
Species: Homo sapiens
Database: Rat Genome Database disease ontology annotations
Description: An osteogenesis imperfecta characterized by osteopenia, skeletal deformity, and both healed and new fractures on radiography that has material basis in homozygous or compound heterozygous mutation in MESD on chromosome 15q25.1.
Identifier: DOID:0111849
Synonyms: MESD-RELATED CONDITION; OI20; osteogenesis imperfecta type XX
Parent terms: is a autosomal recessive disease; is a osteogenesis imperfecta
Evidence codes: IAGP association of genotype and phenotype

Genes annotated directly (1):
- MESD (mesoderm development LRP chaperone): IAGP from ClinVar; IAGP from OMIM; IAGP from ClinVar PMID:25741868; 1 more
